Organism: Homo sapiens
Source: Rat Genome Database disease ontology annotations
Evidence codes: IAGP association of genotype and phenotype

Genes annotated directly (1):
- REST (RE1 silencing transcription factor): IAGP from ClinVar; IAGP from ClinVar PMID:25741868 | susceptibility, IAGP from OMIM

Disease: autosomal dominant nonsyndromic deafness 27
An autosomal dominant nonsyndromic deafness that has material basis in variation in the chromosome region 4q12-q13.1.
Identifier: DOID:0110556
Synonyms: autosomal dominant deafness 27; autosomal dominant nonsyndromic hearing loss 27; DFNA27
Parent terms: is a autosomal dominant nonsyndromic deafness
